Organism: Homo sapiens
Source: DoRothEA, low-confidence levels D and E
Confidence scale: A (highest, curated) to E (lowest, predicted from motifs or co-expression)

Confidence E, positive mode of regulation (117):
PHF3, N4BP2L1, ABRAXAS1, SLC35D2, CUL4B, FAM117B, MAT2B, PARP16, RBM48, GPATCH1, SYF2, KAT7, LTA4H, TMEM184C, ZNF225, BTBD8, ZCCHC7, TRIM23, ZNF550, CRBN, ZNF14, TOPORS, CCNI, ATXN3, MARF1,
ZNF136, CSNK2A2, ZNF250, R3HCC1L, PIGC, ZNF383, MEAF6, TTC9C, ZNF16, HAUS3, MED17, KLHL28, KBTBD3, CCDC28A, RSBN1L, NPM1, HERPUD2, RBMX2, ZFP62, WDSUB1, HPS3, ZNF792, ZNF616, ATXN7L1, ZXDA,
ZNF512, ZNF766, KIZ, ZFP30, ARMCX1, ZNF776, ZNF284, TRMT10B, KATNA1, LCA5, C14orf93, ZNF627, DRAM2, BLOC1S5, BICRAL, ZC3H10, CDKN1B, LDAF1, MPHOSPH8, RMND1, MORC3, HELQ, ZNF277, IFT52, SSBP2,
CCNG2, ZFP14, HAUS4, PHF14, PAPOLG, CIRSR, UPF2, RESF1, BEND5, R3HDM2, WDR48, KLF3, SETDB2, CRNKL1, FBXO48, EIF3E, ZNF182, LRRC37B, ZNF615, PLEKHA5, ZNF791, C9orf85, ZNF780A, ZNF568, NAP1L1,
ZSCAN12, ING4, VIPAS39, SWT1, TTF1, IGBP1, SPMIP4, ZFP90, ZNF260, CCDC174, WDR54, IRF2, TRIM4, SCAPER, NSD3, ZNF227, ZNF264

Transcription factor: ZNF836 (zinc finger protein 836)
